Organism: Gallus gallus
Source: miRDB v6.0
Method: targets predicted by MirTarget, scored from 50 to 100; a score above 80 is most likely real

Predicted targets, score 80 to 90 (27):
- ARK2N (arkadia (RNF111) N-terminal like PKA signaling regulator 2N)
- ATP2A2 (ATPase sarcoplasmic/endoplasmic reticulum Ca2+ transporting 2)
- AvBD8 (avian beta-defensin 8)
- B3GALT6 (beta-1,3-galactosyltransferase 6)
- CTPS2 (CTP synthase 2)
- DOK7 (docking protein 7)
- E2F5 (E2F transcription factor 5)
- ELMOD2 (ELMO domain containing 2)
- GCLC (glutamate-cysteine ligase catalytic subunit)
- GNB1L (G protein subunit beta 1 like)
- GPR107 (G protein-coupled receptor 107)
- GRM7 (glutamate metabotropic receptor 7)
- INTS6L (integrator complex subunit 6 like)
- MAP3K7CL (MAP3K7 C-terminal like)
- MTA1 (metastasis associated 1)
- PAPOLB (poly(A) polymerase beta)
- PKDREJ (polycystic kidney disease (polycystin) and REJ homolog (sperm receptor for egg jelly homolog, sea urchin))
- PKN3 (protein kinase N3)
- PPM1K (protein phosphatase, Mg2+/Mn2+ dependent 1K)
- PRKCA (protein kinase C alpha)
- SHC2 (SHC (Src homology 2 domain containing) transforming protein 2)
- SLC25A37 (solute carrier family 25 (mitochondrial iron transporter), member 37)
- SMAP1 (small ArfGAP 1)
- STARD9 (StAR related lipid transfer domain containing 9)
- TCEANC2 (transcription elongation factor A N-terminal and central domain containing 2)
- TOP1 (DNA topoisomerase I)
- UBE2V2 (ubiquitin conjugating enzyme E2 V2)

Predicted targets, score 90 to 100 (7):
HIF1A, MACC1, NTRK2, PCNP, PPIG, PRKG1, TBR1

Transcript models since retired from RefSeq, score 80 or more (13):
NM_001006234, XM_015286471, XM_015274891, XM_015299571, XM_015280453, XM_015286809, XM_015286808, XM_015285097, XM_015299566, XM_004938375, XM_015278708, XM_015290321, XM_015279565

microRNA: gga-miR-6651-5p
